Organism: Homo sapiens
Source: PTMsigDB
Category: disease-associated sites curated by PhosphoSitePlus

Proteins with sites that go up (32):
- ZFP64 (ZFP64 zinc finger protein): S226 up; PMID 35219791
- PEA15 (proliferation and apoptosis adaptor protein 15): S116 up; PMID 33574916
- GSK3B (glycogen synthase kinase 3 beta): Y56 up; PMID 30711629
- PGK1 (phosphoglycerate kinase 1): S203 up; PMID 31578148
- RELA (RELA proto-oncogene, NF-kB subunit): S276 up; S529 up; S536 up; PMID 34380537, 20224721
- MYC (MYC proto-oncogene, bHLH transcription factor): S62 up; PMID 25893300
- SREBF1 (sterol regulatory element binding transcription factor 1): R321-m2 up; T59 up; PMID 29514980
- RXRA (retinoid X receptor alpha): S260 up; PMID 11826406
- INSIG1 (insulin induced gene 1): S207 up; PMID 32322062
- EGFR (epidermal growth factor receptor): Y869 up; PMID 16936701
- STAT3 (signal transducer and activator of transcription 3): Y705 up; PMID 22153071
- FIS1 (fission, mitochondrial 1): Y38 up; PMID 34848680
- NPM1 (nucleophosmin 1): T234 up; T237 up; PMID 26536659
- AR (androgen receptor): S96 up; PMID 34435708
- SQSTM1 (sequestosome 1): S28 up; PMID 31032410
- ECHS1 (enoyl-CoA hydratase, short chain 1): K101-ac up
- PTK2 (protein tyrosine kinase 2): Y397 up; PMID 20180147
- TP53 (tumor protein p53): S15 up; S392 up; PMID 22030623, 21455220
- YAP1 (Yes1 associated transcriptional regulator): Y407 up; PMID 35041461
- PCK1 (phosphoenolpyruvate carboxykinase 1): S90 up; PMID 32322062
- MCM2 (minichromosome maintenance complex component 2): S40 up; S53 up; PMID 31578521
- CHEK2 (checkpoint kinase 2): T378-gl up
- ILF3 (interleukin enhancer binding factor 3): S382 up; PMID 32123579
- FOXA2 (forkhead box A2): S107 up; S111 up; PMID 22196886
- TERT (telomerase reverse transcriptase): T249 up; PMID 32214089
- XIAP (X-linked inhibitor of apoptosis): S87 up; PMID 30867140
- BCL9 (BCL9 transcription coactivator): T172 up; PMID 30217955
- INSIG2 (insulin induced gene 2): S151 up; PMID 32322062
- MET (MET proto-oncogene, receptor tyrosine kinase): Y1234 up; Y1235 up; PMID 21455220
- CDKN1B (cyclin dependent kinase inhibitor 1B): T187 up; PMID 33574916
- AFP (alpha fetoprotein): K211-ac up; K242-ac up; K194-ac up
- PDK1 (pyruvate dehydrogenase kinase 1): T338 up; PMID 31578148

Proteins with sites that go down (5):
- BSG (basigin (Ok blood group)): S246 down; S252 down; PMID 31016558
- MAT2A (methionine adenosyltransferase 2A): K81-ac down
- NCOA3 (nuclear receptor coactivator 3): S1330 down; PMID 31066068
- P68431: K18-ac down
- PKM (pyruvate kinase M1/2): K62-ac down

Signature: hepatocellular carcinoma
